Disease: amelogenesis imperfecta type 1K
Species: Xenopus laevis
Database: Alliance of Genome Resources disease annotations
Description: An amelogenesis imperfecta characterized by hypoplastic enamel of all teeth that has material basis in heterozygous mutation in the SP6 gene on chromosome 17q21.
Identifier: DOID:0060945
Synonyms: AI1K; amelogenesis imperfecta, hypoplastic type IK; amelogenesis imperfecta, type IK
Parent terms: is a autosomal dominant disease; is a amelogenesis imperfecta
Evidence codes: IEA electronic annotation

Associated genes (2):
- sp6.L (Sp6 transcription factor L homeolog): implicated via orthology, IEA based on SP6 (Hsa)
- sp6.S (Sp6 transcription factor S homeolog): implicated via orthology, IEA based on SP6 (Hsa)
